Organism: Bos taurus
Source: Gene Ontology annotations
Aspect: biological process
Evidence codes: IEA electronic annotation

Genes annotated directly (1):
- AMPD2 (adenosine monophosphate deaminase 2): involved in, IEA

Further genes annotated to more specific terms (29):
- A0AAA9TPG3
- ADCY1 (adenylate cyclase 1)
- ADCY10 (adenylate cyclase 10)
- ADCY2 (adenylate cyclase 2)
- ADCY3 (adenylate cyclase 3)
- ADCY4 (adenylate cyclase 4)
- ADCY5 (adenylate cyclase 5)
- ADCY6 (adenylate cyclase 6)
- ADCY7 (adenylate cyclase 7)
- ADCY8 (adenylate cyclase 8)
- ADCY9 (adenylate cyclase 9)
- GUCY1A1 (guanylate cyclase 1 soluble subunit alpha 1)
- GUCY1A2 (guanylate cyclase 1 soluble subunit alpha 2)
- GUCY1B1 (guanylate cyclase 1 soluble subunit beta 1)
- GUCY2C (guanylate cyclase 2C)
- GUCY2D (guanylate cyclase 2D, retinal)
- GUCY2F (guanylate cyclase 2F, retinal)
- NPPA (natriuretic peptide A)
- NPPB (natriuretic peptide B)
- NPPC (natriuretic peptide C)
- NPR1 (natriuretic peptide receptor 1)
- NPR2 (natriuretic peptide receptor 2)
- PDE2A (phosphodiesterase 2A)
- PDE4A (phosphodiesterase 4A)
- PDE4C (phosphodiesterase 4C)
- PDE5A (phosphodiesterase 5A)
- PDE8A (phosphodiesterase 8A)
- PDE8B (phosphodiesterase 8B)
- PDE9A (phosphodiesterase 9A)

GO term: cyclic purine nucleotide metabolic process
The chemical reactions and pathways involving a cyclic nucleotide, a nucleotide in which the phosphate group is in diester linkage to two positions on the sugar residue and the base is a purine.
Identifier: GO:0052652
Synonyms: cyclic purine nucleotide metabolism
Parent terms: is a purine nucleotide metabolic process; is a cyclic nucleotide metabolic process
Child terms with annotated genes: cAMP metabolic process (14); cGMP metabolic process (15)
